# BIOCARTA_DC_PATHWAY

Organism: Homo sapiens
Source: MSigDB 2026.2.Hs, BioCarta pathways

Dendritic cells in regulating TH1 and TH2 Development. While T cells and B cells carry out the actions of antigen-specific immune responses, antigen-presenting cells called dendritic cells are required for this to happen. The name of dendritic cells is based on their shape, with activated dendritic cells displaying long processes on their surface. When immature dendritic cells found throughout the body internalize and present antigen, they express markers that stimulate the activation of lymphocytes, and migrate to lymphocyte rich tissues like the spleen and lymph nodes to initiate immune responses. In addition to stimulating responses against antigens, dendritic cells also produce tolerance to self antigens. Dendritic cells can be derived from either myeloid or lymphoid lineages. Monocyte derived lineages (pDC1) stimulate Th1 cell differentiation while plasmacytoid (lymphoid) dendritic cells (pDC2) induce Th2 cell differentiation. Factors that stimulate the maturation of monocytes derived dendritic cells include GM-CSF, and IL-4. IL-3 stimulates the differentiation of pDC2 cells into DC2 cells. A variety of factors are involved in antigen-recognition and processing by immature dendritic cells and in the maturation of these cells. The transition to mature dendritic cells down-regulates the factors involved in antigen internalization, and increases the expression of MHC, costimulatory molecules involved in lymphocyte activation, adhesion molecules, and specific cytokines and chemokines. Toll-like receptors on the surface of immature dendritic cells recognize microbial components to induce dendritic cell maturation. In addition to stimulating B cell responses, dendritic cells are potent activators of T cells. IL-12 secretion by dendritic cells stimulates T cell responses, particularly differentiation of Th1 cells that produce interferon-gamma and other pro-inflammatory cytokines. While IL-4 generally stimulates Th2 differentiation, the stimulation of Th2 cell formation by DC2 cells does not appear to involve IL-4. The stimulation of Th1 and Th2 cell formation by dendritic cells appears to be balanced by counter-regulation of each pathway by the other. Interferon-gamma produced by Th1 cells blocks the further stimulation of Th1 differentiation by DC1 cells. The IL-4 produced by Th2 cells kills dendritic cell precursors that contribute to Th2 cell creation. Direct interactions between T cells and dendritic cells are enhanced through the expression of adhesion molecules and costimulatory receptors CD80 and CD86 expressed by mature dendritic cells activate T cells in concert with the recognition of antigen/MHC by the T cell receptor. The central role of dendritic cells as modulators of immune responses makes them an important focus of studies about autoimmune disease, transplant rejection, allergies, responses to infections, and other alterations of the immune response.

Members (17):
IFNB1 IL3 CD5 IL13 ITGAX CD33 CD7 CD40 CD2 ANPEP IL4 TLR7 IFNG CSF2 IL10 IL5 IFNA1
